DDR2 (Homo sapiens): relations recorded in MSigDB transcription factor motif sets

DDR2 has its expression controlled by CEBPA; CEBPB; GATA6; GFI1; HNF1A; JUN; LEF1; MAZ; MYB; PITX2; SREBF1.